microRNA set: CHRNB4
Species: Homo sapiens
Database: miEAA, miRTarBase mature

microRNAs (1):
- hsa-miR-335-5p
